Organism: Saccharomyces cerevisiae S288C
Source: Gene Ontology annotations
Aspect: molecular function
Evidence codes: EXP inferred from experiment; IBA biological aspect of ancestor; IDA direct assay; IEA electronic annotation; IMP mutant phenotype; TAS traceable author statement

Genes annotated directly (6):
- PPM2: enables, IDA PMID:16642040; IMP PMID:16642040; TAS; IBA
- TRM12: enables, IBA
- TRM5: enables, IBA
- TRM7: enables, IDA PMID:11927565; IEA
- TRM9: enables, EXP PMID:14645538; IEA
- TYW3: enables, IDA PMID:16642040; IMP PMID:16642040; TAS; IBA

Further genes annotated to more specific terms (13):
TRM10, ABP140, TRM2, TRM44, TRM11, GCD10, NCL1, TRM13, TRM112, TRM3, TRM1, GCD14, TRM8

GO term: tRNA methyltransferase activity
Catalysis of the transfer of a methyl group from a donor to a nucleoside residue in a tRNA molecule. The methyl group can be transfered to the nucleobase or to the ribose group of the nucleoside.
Identifier: GO:0008175
Parent terms: is a RNA methyltransferase activity; is a catalytic activity, acting on a tRNA
Child terms with annotated genes: tRNA (uridine) methyltransferase activity (3); tRNA (guanine) methyltransferase activity (8); tRNA (adenine) methyltransferase activity (3); tRNA (cytidine) methyltransferase activity (4)
